microRNA set: peptidyl-cysteine oxidation (GO:0018171)
Species: Mus musculus
Database: miEAA, GO Annotations indirect mature

microRNAs (3):
- mmu-miR-340-5p
- mmu-miR-875-5p
- mmu-miR-362-5p
